# meiotic gene conversion

Organism: Canis lupus familiaris
Source: Gene Ontology annotations
Aspect: biological process
Evidence codes: IEA electronic annotation

The cell cycle process in which genetic information is transferred from one helix to another. It often occurs in association with general genetic recombination events, and is believed to be a straightforward consequence of the mechanisms of general recombination and DNA repair. For example, meiosis might yield three copies of the maternal version of an allele and only one copy of the paternal allele, indicating that one of the two copies of the paternal allele has been changed to a copy of the maternal allele.

Genes annotated directly (1):
- TEX11 (testis expressed 11): involved in, IEA

Identifier: GO:0006311
Synonyms: gene conversion without reciprocal crossover
Parent terms: is a gene conversion; is a meiosis I cell cycle process
